# GSK2126458

Organism: Homo sapiens
Source: Harmonizome dataset LINCS KinomeScan Kinase Inhibitor Targets
Set type: small molecule
Association: kinase-small molecule associations by percent inhibition of kinase by small molecule
Measurement: chemical bioactivity

Genes (7):
- GAK (cyclin G associated kinase)
- PI4KB (phosphatidylinositol 4-kinase beta)
- PIK3CD (phosphatidylinositol-4,5-bisphosphate 3-kinase catalytic subunit delta)
- STK16 (serine/threonine kinase 16)
- TTK (TTK protein kinase)
- PIK3C2G (phosphatidylinositol-4-phosphate 3-kinase catalytic subunit type 2 gamma)
- PIK3CB (phosphatidylinositol-4,5-bisphosphate 3-kinase catalytic subunit beta)
